Organism: Homo sapiens
Source: Enrichr library PFOCR Pathways 2023
Set type: genes read from a pathway figure of a published paper
Resource: https://pfocr.wikipathways.org/

Genes (9):
- BCR (BCR activator of RhoGEF and GTPase)
- CD19 (CD19 molecule)
- CD28 (CD28 molecule)
- CD40 (CD40 molecule)
- CDC42 (cell division cycle 42)
- EGFR (epidermal growth factor receptor)
- MET (MET proto-oncogene, receptor tyrosine kinase)
- PTEN (phosphatase and tensin homolog)
- RAC1 (Rac family small GTPase 1)

Gene list: PMC4384662 F4a
Study: PMC4384662
